polycystic kidney disease 7
Homo sapiens, Rat Genome Database disease ontology annotations

A autosomal dominant polycystic kidney disease characterized by the development of small kidney cysts and renal interstitial fibrosis causing adult-onset progressive loss of kidney function leading to end-stage kidney disease after around 60 years of age that has material basis in heterozygous mutation in the ALG5 gene on chromosome 13q13.

Identifier: DOID:0060952
Synonyms: ALG5-RELATED DISORDER; PKD7
Parent terms: is a autosomal dominant polycystic kidney disease
Evidence codes: IAGP association of genotype and phenotype

Genes annotated directly (1):
- ALG5 (ALG5 dolichyl-phosphate beta-glucosyltransferase): IAGP from ClinVar; IAGP from OMIM; IAGP from ClinVar PMID:25741868
